regulation of post-embryonic root development
Arabidopsis thaliana, Gene Ontology annotations

Any process that modulates the frequency, rate or extent of post-embryonic root development.

Identifier: GO:2000069
Parent terms: is a regulation of post-embryonic development; is a regulation of root development
Regulates: regulates post-embryonic root development
Child terms with annotated genes: regulation of lateral root development (35)
Aspect: biological process
Evidence codes: IMP mutant phenotype

Genes annotated directly (2):
- CTR1 (Protein kinase superfamily protein): acts upstream of or within, IMP PMID:17656722
- ETO1 (tetratricopeptide repeat (TPR)-containing protein): acts upstream of or within, IMP PMID:17656722

Further genes annotated to more specific terms (35):
PEN3, ATX1, RGF7, AT1G18740, AT2G23440, PKL, AT3G02242, RGF1, AT3G50610, RGF8, CLE18, RGF3, EXO70B1, RGF5, FLP, IAA9, XIP1, MYB100, SHW1, RGF9, SKP2B, IAA8, MYB88, MYB22, PIN6,
RFC3, NOXY2, MYB93, RGF6, CRY1, RGF2, CLE6, AT4G37295, PUCHI, REF6
